Arachnoid hemangiomatosis
Homo sapiens, Human Phenotype Ontology gene annotations

The presence of multiple hemangiomas in the arachnoid.

Identifier: HP:0012222
Parent terms: is a Hemangioma

Genes with this phenotype in their diseases (16):
- DLST (dihydrolipoamide S-succinyltransferase): Hereditary pheochromocytoma-paraganglioma (ORPHA:29072, occasional)
- FH (fumarate hydratase): Hereditary pheochromocytoma-paraganglioma (ORPHA:29072, occasional)
- GNAQ (G protein subunit alpha q): Sturge-Weber syndrome (OMIM:185300); Sturge-Weber syndrome (ORPHA:3205, frequent)
- KIF1B (kinesin family member 1B): Hereditary pheochromocytoma-paraganglioma (ORPHA:29072, occasional)
- MAX (MYC associated transcriptional regulator X): Hereditary pheochromocytoma-paraganglioma (ORPHA:29072, occasional)
- MDH2 (malate dehydrogenase 2): Hereditary pheochromocytoma-paraganglioma (ORPHA:29072, occasional)
- NF1 (neurofibromin 1): Hereditary pheochromocytoma-paraganglioma (ORPHA:29072, occasional)
- RET (ret proto-oncogene): Hereditary pheochromocytoma-paraganglioma (ORPHA:29072, occasional)
- SDHA (succinate dehydrogenase complex flavoprotein subunit A): Hereditary pheochromocytoma-paraganglioma (ORPHA:29072, occasional)
- SDHAF2 (succinate dehydrogenase complex assembly factor 2): Hereditary pheochromocytoma-paraganglioma (ORPHA:29072, occasional)
- SDHB (succinate dehydrogenase complex iron sulfur subunit B): Hereditary pheochromocytoma-paraganglioma (ORPHA:29072, occasional)
- SDHC (succinate dehydrogenase complex subunit C): Hereditary pheochromocytoma-paraganglioma (ORPHA:29072, occasional)
- SDHD (succinate dehydrogenase complex subunit D): Hereditary pheochromocytoma-paraganglioma (ORPHA:29072, occasional)
- SLC25A11 (solute carrier family 25 member 11): Hereditary pheochromocytoma-paraganglioma (ORPHA:29072, occasional)
- TMEM127 (transmembrane protein 127): Hereditary pheochromocytoma-paraganglioma (ORPHA:29072, occasional)
- VHL (von Hippel-Lindau tumor suppressor): Hereditary pheochromocytoma-paraganglioma (ORPHA:29072, occasional)
